Relations of Homo sapiens MZT2B in curated interaction databases, through Pathway Commons

MZT2B interacts with APLNR (IntAct/BioGRID) [PMID 28514442, 33961781]; ARHGEF11 (IntAct/BioGRID) [PMID 32203420]; ASPM (IntAct) [PMID 28436967]; AVPR2 (BioGRID) [PMID 33961781]; BTNL9 (BioGRID) [PMID 33961781]; CCP110 (IntAct) [PMID 35709258]; CDC37 (IntAct/BioGRID) [PMID 21900206]; CDK5RAP2 (BioGRID) [PMID 21135143]; CMTM8 (BioGRID) [PMID 33961781]; CSNK1A1 (IntAct/BioGRID) [PMID 23455922]; CSTL1 (BioGRID) [PMID 33961781]; CUL3 (BioGRID) [PMID 35563538]; CXCR4 (BioGRID) [PMID 33961781]; DGCR2 (BioGRID) [PMID 33961781]; DNAJC2 (BioGRID) [PMID 35271311]; DUOXA2 (BioGRID) [PMID 33961781]; EFNA4 (BioGRID) [PMID 33961781]; FBXW11 (IntAct/BioGRID) [PMID 28514442, 33961781]; FPR1 (BioGRID) [PMID 33961781]; FPR2 (IntAct/BioGRID) [PMID 28514442, 33961781]; FZR1 (BioGRID) [PMID 33306668]; GPR17 (BioGRID) [PMID 33961781]; GPR182 (BioGRID) [PMID 33961781]; GPR45 (BioGRID) [PMID 33961781]; HCST (BioGRID) [PMID 33961781].
MZT2B interacts with HNRNPH1 (BioGRID) [PMID 26760575]; HSPA14 (BioGRID) [PMID 35271311]; HSPA1A (BioGRID) [PMID 33961781]; HSPA1B (BioGRID) [PMID 33961781]; HSPA7 (BioGRID) [PMID 33961781]; ICAM1 (IntAct/BioGRID) [PMID 28514442]; IKBKE (IntAct) [PMID 17353931]; IQCF1 (BioGRID) [PMID 26186194, 33961781]; IRAK1 (IntAct/BioGRID) [PMID 32707033]; KDELR2 (BioGRID) [PMID 33961781]; LGALS3BP (IntAct/BioGRID) [PMID 28514442, 33961781]; MAPK1 (IntAct/BioGRID) [PMID 31980649]; MAPT (IntAct) [PMID 26269332]; MFSD4A (BioGRID) [PMID 33961781]; MLC1 (BioGRID) [PMID 33961781]; MYC (IntAct/BioGRID) [PMID 21150319]; MZT1 (IntAct/BioGRID) [PMID 26496610, 28514442, 33961781]; NEDD1 (BioGRID) [PMID 23443559, 33961781, 35271311]; NIN (BioGRID) [PMID 28718761]; NINL (BioGRID) [PMID 28718761]; NME7 (IntAct/BioGRID) [PMID 26186194, 28514442, 33961781]; NPY2R (IntAct/BioGRID) [PMID 28514442, 33961781]; NRSN2 (BioGRID) [PMID 33961781]; OCIAD1 (BioGRID) [PMID 33961781]; ODAD1 (BioGRID) [PMID 33961781].
MZT2B interacts with OPRM1 (IntAct/BioGRID) [PMID 28514442, 33961781]; P2RY10 (BioGRID) [PMID 33961781]; PACC1 (IntAct/BioGRID) [PMID 28514442, 33961781]; PTBP3 (IntAct) [PMID 22575643]; PTH1R (BioGRID) [PMID 33961781]; PTH2R (BioGRID) [PMID 33961781]; RUSF1 (BioGRID) [PMID 33961781]; SEMA4C (BioGRID) [PMID 33961781]; SETDB1 (IntAct/BioGRID) [PMID 21900206]; SLC18A2 (BioGRID) [PMID 33961781]; SLC5A6 (BioGRID) [PMID 33961781]; SLCO1B1 (IntAct/BioGRID) [PMID 28514442, 33961781]; SNRNP70 (BioGRID) [PMID 29802200]; SPINT2 (IntAct/BioGRID) [PMID 26186194, 28514442, 33961781]; SRPK2 (BioGRID) [PMID 26167880]; TP53 (BioGRID) [PMID 23443559]; TREM1 (BioGRID) [PMID 33961781]; TRIM25 (BioGRID) [PMID 29117863]; TUBG1 (IntAct/BioGRID) [PMID 20360068, 23443559, 26186194, 28514442, 29568061, 33961781 and 1 more]; TUBG2 (IntAct/BioGRID) [PMID 28514442, 33961781]; TUBGCP2 (IntAct/BioGRID) [PMID 20360068, 23443559, 26186194, 26344197, 26496610, 28514442 and 1 more]; TUBGCP3 (IntAct/BioGRID) [PMID 20360068, 23443559, 26186194, 28514442, 33961781]; TUBGCP4 (IntAct/BioGRID) [PMID 23443559, 26186194, 26496610, 28514442, 33961781]; TUBGCP5 (IntAct/BioGRID) [PMID 20360068, 26186194, 26496610, 28514442, 33961781]; TUBGCP6 (IntAct/BioGRID) [PMID 26186194, 28514442, 33961781].
MZT2B interacts with TXNDC12 (IntAct/BioGRID) [PMID 28514442, 33961781]; UBA1 (BioGRID) [PMID 35271311]; WWP1 (BioGRID) [PMID 35264565]; ZRANB1 (BioGRID) [PMID 35944360].